alternating hemiplegia of childhood
Rattus norvegicus, Alliance of Genome Resources disease annotations

A hemiplegia characterized by recurrent episodes of temporary weakness or complete paralysis on one or both sides of the body.

Identifier: DOID:0050635
Synonyms: AHC; alternating hemiplegia; alternating hemiplegia syndrome
Parent terms: is a hemiplegia
Evidence codes: IEA electronic annotation

Associated genes (2):
- Atp1a2 (ATPase Na+/K+ transporting subunit alpha 2): implicated via orthology, IEA based on ATP1A2 (Hsa)
- Atp1a3 (ATPase Na+/K+ transporting subunit alpha 3): implicated via orthology, IEA based on ATP1A3 (Hsa), Atp1a3 (Mmu)
